Organism: Homo sapiens
Source: Enrichr library GTEx Aging Signatures 2021
Set type: genes differentially expressed between older and younger samples
Resource: https://gtexportal.org/

Up-regulated or higher (250):
RPL21P60, C2CD4B, RPA4, CCN1, SCGB2A2, SFTA1P, TRDN, GJB6, MUC19, CALCR, NPR3, LOC105375166, AHSP, GLYAT, PNLIPRP3, OLR1, SERPINB2, HBA1, LMO3, ABCB5, BHLHE40, SLC4A1, RPS15AP30, CCL3, H2BC8,
CYP4F60P, HBD, SHOX, CYP19A1, MARCHF11, CACNA2D3-AS1, EGR1, SOCS3, TCIM, PLAC4, REG1A, RPS2P15, PTGDS, SPATA21, THBS4, NOX4, CTRB2, CLVS2, LOC100421336, HAPLN1, JUN, AREG, FAM180B, SGCZ, MTCO2P16,
OSTN, RPL7AP22, PWRN1, TFPI2, EYA4, CRHR1, FAM133A, ADCYAP1, LOC101927188, TAC1, TRAT1, LY6H, DEFB132, CAP2P1, CFHR1, EGR4, IL6, STC1, DOCK4-AS1, KIF25, GPR79P, LOC100419679, SIK1, UCHL1, HSPE1P26,
LOC101928879, SH2D1A, FMO3, LOC101930421, NR4A3, SYCP1, LY9, MAS1, GDA, LOC100421122, SPRY1, HBA2, IL33R, MYL7, UBE2D3P3, RN7SL15P, LINC02454, KCNJ15, GAL, DOCK9-AS1, LOC101927023, HHATL, STMN2, RTL1, LOC100422622,
FGA, DLL4, UNC5B-AS1, RNU4ATAC, SERPINE1, HBM, KRTAP13-4, MAP3K20-AS1, CCL19, GDF6, RN7SL610P, KIR2DS4, FOSB, IDO1, VSIG10L2, EPHA5, GEM, ZFP36, CCL24, AIRE, UPK1A-AS1, LOC102724428, CELA3A, LINC00102, LOC101928446,
PCDH10, FLJ42393, KIR3DX1, GRM7, MCCD1, CSMD3, CLDN14, ERICH4, GLIS3-AS1, OSBPL10-AS1, RPL13AP12, CDH10, SLC22A12, MUC3A, ALAS2, IGFBP7-AS1, EREG, SLC47A1P1, TUNAR, PCBP2-OT1, BRINP3, PTN, HAS1, SLC7A11-AS1, RGS16,
TKTL1, SLC6A15, PRSS2, TMEFF2, IGFN1, RNF113B, SERTM2, CETP, ADAMTS18, RFPL4AP4, HBB, SMG1P4, EPHA6, CNGA3, FGG, RPS3P2, GABRG1, HES5, GREM1, SLC16A6, CXCL11, LOC101928371, CXCL9, H2BC7, NPFFR2,
ARHGAP44-AS1, RND1, LINC01929, PRND, ZFP57, H19, ANKRD30BL, TNN, LOC100192426, BMS1P10, CXCL8, QRSL1P3, ACTA2-AS1, FOSL1, LOC101928855, SCGN, C8orf34, GCNT1P3, DHRS2, FCF1P5, PURPL, ADAMTS4, CH25H, PPIAP51, DUSP5,
MGAT4C, ADGRG4, VSX2, RHOQ-AS1, CLEC2L, TREM1, LOC284379, COL4A2-AS2, HS6ST3, LINC00993, PKIA-AS1, CA1, SLC25A24P1, IFNG, RSPO4, MTHFD2P1, BMPR1AP1, CBLN4, APLNR, CDKN2A, CST9, IL1RN, LINC02266, RPS2P47, PYHIN1,
RN7SL263P, MYOC, FOS, RN7SL748P, LOC100422317, PI16, DUXAP8, AADACL2, FBXW4P1, BIRC6-AS2, NR4A1, HDC, LOC101927392, ATF3, RPS14P1, SPTA1, GDF15, RNF122, EGFL6, SLC2A3, CXCL10, LINC00237, GRID2, LINC00517, LINC00922

Down-regulated or lower (250):
RNF126P1, ADORA1, PPP1R14D, FZD9, HMGB1P49, SEMG1, LOC100419928, NWD2, FSTL5, CYB561D1, TMEM238, MUC2, RELN, LINC02473, SLC30A3, XIST, FAM170A, SP6, OR10AD1, INSL5, INA, LINGO4, ADAMTS19, LOC283710, RPL7P17,
LOC105369306, ZG16, UNC5D, ERICH5, PNMA6E, FASN, RPS19P5, ACSS2, EDN3, COX8C, NCRNA00250, ARHGEF35, FSTL4, CYP4F32P, NCR2, A1CF, TAB3P1, ANKRD55, GPS2P1, ASS1P1, GPR25, LINC02177, CA6, CWH43, RIPPLY1,
APOB, KCNH6, ABCC11, SLC18A1, LOC112267871, TMEM125, MMP3, MAGEB4, ELOVL3, MOV10L1, HEPACAM2, MTND6P3, GRAMD2A, CBR1-AS1, LINC02043, LINC01484, SHMT1, LOC285097, ACSL1, SPINK13, MOGAT1, AMN, LINC01942, AQP6, SPMIP3,
ADIPOQ-AS1, EFHB, TMEM92, SLC26A3, LCN8, RPS19P1, COL26A1, CD300LD-AS1, SYT13, TFF3, LOC100506444, LOC285626, FRMPD1, SLC27A2, FAM3B, APCDD1L, RPL7P39, H3C6, RPSAP20, LOC100420580, UMODL1, TM7SF2, VDAC1P11, KDM4E, MUC17,
LINC00161, LOC340268, HAPLN4, CXCR3, RP1, LGALS7, RRS1-DT, OR2A20P, LINC02323, GJB1, RPL6P6, CYP1A1, LINC01310, ANKRD34B, BNIP3P19, C19orf67, KLK4, SLC22A25, EPCAM, FIBCD1, CXCL13, RXFP2, ANKRD20A8P, CCDC60, EIF3LP1,
PKHD1L1, L1TD1, LOC101927845, AGBL5-AS1, USH1C, CD164L2, GNAS-AS1, MOGAT2, MMRN1, LOC283194, NRTN, RNF157-AS1, NUTM1, TUBAL3, RAP2CP1, RASL10B, ASPNAT, DGAT2, FFAR4, GPT, SLC25A10, LOC100887072, CLCA1, ID1, RPS7P4,
MTCO1P20, NPC1L1, RPL7P16, PRR18, LINC01134, CSN3, SLFN14, LPO, ADIPOQ, CA3, LINC00582, MSL3B, FOCAD-AS1, BDH1, RPL7AP24, PPIAP84, ANXA13, MTTP, BTN1A1, RNF17, PABPC1L2B, MPPED1, LINC02554, LCN15, PTGES2-DT,
LOC100887080, DLK1, ROS1, SHISAL2B, RN7SKP239, LOC643709, GUCA2A, PCAT4, UNC79, ZNF648, LINC02346, ACVR1C, CLDN2, KCNA1, PWAR1, FA2H, DRAIC, PGLYRP4, CIDEA, PCK1, PTPRF, LINC00923, DLG3-AS1, RPLP0P5, ACTG1P24,
GLDC, ERN2, LINC01235, MAB21L3, ALDH1L1, C9orf163, GJA3, NRCAM, GSTA3, SERPINA12, RNA5SP203, SOX21, LINC01615, RPL21P89, CEACAM7, SI, FAT3, DMBT1, CSN2, C4orf50, SPDYC, SALL3, ACKR5, RN7SL176P, RORC,
ILDR1, LALBA, NAIPP3, MYH14, PPP1R1B, SULT1C5P, PIANP, MAP2K4P1, SVOPL, NTSR2, CDH7, MIP, HOXB13, LOC101929657, SMIM24, POU3F2, MUCL1, HOATZ, B3GALT5, DLX1, GUSBP3, SPINK2, LINC01748, LOC105371730, IL25

Gene list: GTEx Breast 20-29 vs 60-69
